Organism: Homo sapiens
Source: ChEA3, GTEx co-expression library
Content: the 300 genes whose expression follows the factor's most closely across GTEx samples

Co-expressed genes (300):
LRCH4, DCAF15, MEI1, ZNF646, DUS2, AMDHD2, R3HCC1L, CTDP1, RNF40, PCNX3, TRAPPC14, PRMT2IP, SUSD3, UBN1, ZNF200, SMPD2, PPP1R35, CNOT10, GATAD2A, NUP214, BRPF1, FBRS, MED26, CHFR, TACC3,
NR6A1, DDX39A, MSH5, KEL, EHD1, CMTR1, ZKSCAN4, ARID3B, STRN4, SETDB1, CSNK1G2, NDOR1, TEX264, PPP6R1, ANKMY1, GCC1, MEPCE, ZNF839, ATRIP, TSSK3, CCDC61, OGFOD2, RAE1, KDM2A, LMBR1L,
TTC7A, EGLN2, HENMT1, DPEP3, EDC3, ZBTB48, ZNF574, DUS3L, CXorf65, KRI1, ARRDC5, KDM5A, ATXN7L1, CLEC12B, FANCD2, SRRT, TOR2A, DEF6, DALRD3, PLEKHG4, ZNF20, PROSER3, VCF1, TTC16, DUSP18,
ADAT1, FANCA, DHX16, DSN1, GGA1, UIMC1, GPC2, B3GALT4, UBE2J2, ANKRD13A, TAF7L, CMTM1, ESS2, ANKLE2, PRR22, CNTD1, PKMYT1, STK11IP, ACTR5, RFWD3, CNTRL, MTX1, POC5, RETREG3, RNF19B,
TYSND1, MBD1, TCF3, GPR18, SAP130, PHKG2, PLAGL2, ESPN, CATSPER1, SMG7, MAP3K14-AS1, NUP98, VRK3, TESMIN, MTHFSD, C5orf58, CCDC97, TMUB2, DOT1L, CFAP92, DAXX, PIGV, ZNF18, BAG6, SLC26A8,
MYO9B, TDRD9, ZDHHC3, CSNK1G1, CNTROB, ABHD16B, SHOC1, TDP1, TBP, ZNF746, GLE1, KIF27, CHRM3-AS2, PHF8, KDM5B, ZMYND15, AP5Z1, SENP1, MRGBP, BAZ1A, CCAR2, DEFB123, C19orf84, LINC00174, UPF1,
CHTF18, SLC22A16, SETX, TOP3A, TBC1D10B, ZNF101, C1orf159, ANAPC2, ITPRIPL1, PRAME, SF3A2, FAM209A, BAZ2A, ZNF687, EFHD2, FAM238A, FAM209B, SHARPIN, SIRPD, ISG20L2, DMRTC2, PIAS4, GEMIN4, TMPO-AS1, NLRP7,
PPP4C, HROB, WDR53, NOXRED1, ZCWPW1, DNAJC4, PAQR7, ATXN2L, SOFU1, NOC4L, DMRT1, GMEB2, FAM229A, ZC3H18, ELL, SNAPC4, SPATC1, GPANK1, SPDYE1, TRIM28, NUDT1, EXOSC4, LPAR2, UTP18, CDK12,
CPSF1, USP42, NUP188, MRTFA, NARF, CWF19L1, G6PD, TTLL4, MAGEB1, REXO1, DHX34, CSNK2B, KCNK13, ATP8B3, FATE1, IQCN, TEX22, PTPRVP, ISYNA1, SYMPK, MOV10, SEPTIN14, TRIM66, MAJIN, RALGPS2,
TRPC5OS, MOSPD3, DBF4, CLDND2, DNHD1, MICAL2, WFDC6, UBBP4, PFKFB4, EID3, CORO7, MAGEB4, GALNS, STAG3, DCAF4L1, H3-5, PASD1, BRAT1, CHIC2, ADAD2, TOE1, ANHX, SRRM2-AS1, NT5DC4, ZNF560,
UTF1, COX6B2, NXF3, FHIP1B, BEND2, USP32, ZNF541, CST9L, CCDC157, CPSF3, KLHDC4, C12orf42, DEFB119, DNAH8, UNC119, RNF17, CBX2, ARSA, SNIP1, MEIOB, SYCE2, CEP250, HERC5, CCNK, FBXL20,
SWT1, SAYSD1, ASB9, NAA80, SF3A1, ASZ1, SRPK1, DCAF4L2, TEPSIN, CENPU, ZNHIT2, ACTL8, GAA, MAGEC1, POC1A, MAGEA4, JPT1, RNF138, ZNF212, APH1B, CCDC150, SYCP2, UBTD1, ARMC12, MEIOSIN

Transcription factor: ZNF707 (zinc finger protein 707)
